# RVE8 (AT3G09600) (part 2 of 3)

Organism: Arabidopsis thaliana
Source: AGRIS AtRegNet

DAP-seq targets, PMID 27203113, continued:
AT3G02620, AT3G02630, AT3G02840, AT3G02890, AT3G02910, AT3G03000, AT3G03070, AT3G03240, AT3G03270, AT3G03272, AT3G03360, AT3G03400, AT3G03440, AT3G03570, AT3G03580, AT3G03670, AT3G03790, AT3G03852, AT3G03880, AT3G03930, AT3G03970, AT3G04020, AT3G04140, AT3G04150, AT3G04330,
AT3G04440, AT3G04480, AT3G04500, AT3G04540, AT3G04545, AT3G04550, AT3G04660, AT3G04820, AT3G04840, AT3G05050, AT3G05080, AT3G05130, AT3G05155, AT3G05170, AT3G05193, AT3G05220, AT3G05327, AT3G05430, AT3G05440, AT3G05460, AT3G05470, AT3G05545, AT3G05602, AT3G05610, AT3G05640,
AT3G05770, AT3G05830, AT3G05858, AT3G05932, AT3G05936, AT3G05937, AT3G05950, AT3G05980, AT3G06000, AT3G06070, AT3G06145, AT3G06160, AT3G06170, AT3G06310, AT3G06410, AT3G06433, AT3G06450, AT3G06470, AT3G06530, AT3G06545, AT3G06570, AT3G06620, AT3G06660, AT3G06665, AT3G06670,
AT3G06870, AT3G06880, AT3G06970, AT3G07010, AT3G07030, AT3G07070, AT3G07140, AT3G07150, AT3G07180, AT3G07200, AT3G07230, AT3G07320, AT3G07350, AT3G07400, AT3G07460, AT3G07510, AT3G07550, AT3G07568, AT3G07660, AT3G07760, AT3G07830, AT3G07840, AT3G08020, AT3G08570, AT3G08610,
AT3G08820, AT3G08880, AT3G08930, AT3G09032, AT3G09100, AT3G09160, AT3G09360, AT3G09470, AT3G09510, AT3G09540, AT3G09915, AT3G10035, AT3G10040, AT3G10116, AT3G10120, AT3G10185, AT3G10200, AT3G10310, AT3G10430, AT3G10460, AT3G10540, AT3G10590, AT3G10750, AT3G10780, AT3G10950,
AT3G10970, AT3G10974, AT3G11130, AT3G11150, AT3G11165, AT3G11180, AT3G11300, AT3G11380, AT3G11415, AT3G11420, AT3G11450, AT3G11505, AT3G11580, AT3G11590, AT3G11591, AT3G11620, AT3G11720, AT3G11760, AT3G11800, AT3G11825, AT3G11850, AT3G11860, AT3G11870, AT3G11930, AT3G11960,
AT3G12020, AT3G12040, AT3G12340, AT3G12710, AT3G12830, AT3G12835, AT3G12915, AT3G12930, AT3G12965, AT3G12970, AT3G12981, AT3G13000, AT3G13010, AT3G13062, AT3G13120, AT3G13210, AT3G13225, AT3G13228, AT3G13250, AT3G13270, AT3G13340, AT3G13410, AT3G13433, AT3G13525, AT3G13560,
AT3G13610, AT3G13670, AT3G13700, AT3G13820, AT3G13900, AT3G13940, AT3G14030, AT3G14060, AT3G14170, AT3G14172, AT3G14200, AT3G14205, AT3G14260, AT3G14320, AT3G14340, AT3G14431, AT3G14452, AT3G14475, AT3G14490, AT3G14500, AT3G14517, AT3G14560, AT3G14595, AT3G14820, AT3G14880,
AT3G14960, AT3G15111, AT3G15160, AT3G15180, AT3G15250, AT3G15290, AT3G15330, AT3G15357, AT3G15358, AT3G15420, AT3G15440, AT3G15450, AT3G15470, AT3G15518, AT3G15530, AT3G15534, AT3G15548, AT3G15578, AT3G15640, AT3G15650, AT3G15680, AT3G15700, AT3G15720, AT3G15750, AT3G15760,
AT3G15830, AT3G15870, AT3G15900, AT3G15930, AT3G15970, AT3G16020, AT3G16040, AT3G16160, AT3G16180, AT3G16190, AT3G16310, AT3G16350, AT3G16432, AT3G16510, AT3G16530, AT3G16560, AT3G16580, AT3G16590, AT3G16712, AT3G16750, AT3G17050, AT3G17110, AT3G17120, AT3G17225, AT3G17250,
AT3G17261, AT3G17265, AT3G17340, AT3G17450, AT3G17780, AT3G17800, AT3G17920, AT3G18020, AT3G18060, AT3G18145, AT3G18150, AT3G18230, AT3G18235, AT3G18560, AT3G18790, AT3G18840, AT3G18950, AT3G19010, AT3G19030, AT3G19055, AT3G19085, AT3G19100, AT3G19200, AT3G19274, AT3G19323,
AT3G19360, AT3G19430, AT3G19500, AT3G19520, AT3G19540, AT3G19595, AT3G19620, AT3G19663, AT3G19880, AT3G19895, AT3G19920, AT3G19950, AT3G20010, AT3G20015, AT3G20030, AT3G20200, AT3G20220, AT3G20300, AT3G20362, AT3G20395, AT3G20450, AT3G20530, AT3G20590, AT3G20610, AT3G20640,
AT3G20705, AT3G20800, AT3G20870, AT3G20920, AT3G21100, AT3G21140, AT3G21320, AT3G21338, AT3G21351, AT3G21390, AT3G21450, AT3G21470, AT3G21570, AT3G21650, AT3G21670, AT3G21680, AT3G21690, AT3G21710, AT3G21755, AT3G21770, AT3G21810, AT3G21910, AT3G21970, AT3G21980, AT3G22053,
AT3G22057, AT3G22072, AT3G22142, AT3G22150, AT3G22160, AT3G22230, AT3G22240, AT3G22260, AT3G22345, AT3G22415, AT3G22430, AT3G22492, AT3G22530, AT3G22580, AT3G22810, AT3G22850, AT3G22961, AT3G22968, AT3G22970, AT3G22980, AT3G23060, AT3G23085, AT3G23109, AT3G23160, AT3G23245,
AT3G23260, AT3G23270, AT3G23370, AT3G23390, AT3G23470, AT3G23605, AT3G23620, AT3G23740, AT3G23850, AT3G23860, AT3G23900, AT3G23910, AT3G23950, AT3G23955, AT3G24060, AT3G24065, AT3G24070, AT3G24080, AT3G24130, AT3G24390, AT3G24490, AT3G24506, AT3G24510, AT3G24513, AT3G24615,
AT3G24640, AT3G24670, AT3G24750, AT3G24790, AT3G24840, AT3G25080, AT3G25090, AT3G25120, AT3G25182, AT3G25260, AT3G25280, AT3G25290, AT3G25400, AT3G25430, AT3G25600, AT3G25630, AT3G25640, AT3G25660, AT3G25680, AT3G25790, AT3G25795, AT3G25805, AT3G25810, AT3G25840, AT3G26000,
AT3G26010, AT3G26100, AT3G26130, AT3G26134, AT3G26260, AT3G26445, AT3G26486, AT3G26510, AT3G26511, AT3G26539, AT3G26590, AT3G26610, AT3G26750, AT3G26782, AT3G26800, AT3G26850, AT3G26880, AT3G26910, AT3G26950, AT3G27090, AT3G27100, AT3G27120, AT3G27210, AT3G27240, AT3G27270,
AT3G27290, AT3G27321, AT3G27327, AT3G27329, AT3G27350, AT3G27390, AT3G27425, AT3G27450, AT3G27540, AT3G27590, AT3G27680, AT3G27700, AT3G27800, AT3G27809, AT3G27835, AT3G27870, AT3G27880, AT3G27884, AT3G27906, AT3G27999, AT3G28005, AT3G28010, AT3G28020, AT3G28040, AT3G28120,
AT3G28200, AT3G28220, AT3G28270, AT3G28280, AT3G28310, AT3G28370, AT3G28400, AT3G28420, AT3G28430, AT3G28440, AT3G28570, AT3G28640, AT3G28660, AT3G28680, AT3G28695, AT3G28700, AT3G28710, AT3G28715, AT3G28770, AT3G28780, AT3G28800, AT3G28810, AT3G28850, AT3G28880, AT3G28915,
AT3G28918, AT3G28923, AT3G28940, AT3G28985, AT3G29010, AT3G29075, AT3G29080, AT3G29105, AT3G29110, AT3G29120, AT3G29130, AT3G29152, AT3G29180, AT3G29185, AT3G29255, AT3G29260, AT3G29265, AT3G29300, AT3G29440, AT3G29560, AT3G29570, AT3G29572, AT3G29618, AT3G29620, AT3G29630,
AT3G29633, AT3G29634, AT3G29635, AT3G29636, AT3G29642, AT3G29647, AT3G29690, AT3G29734, AT3G29738, AT3G29762, AT3G29771, AT3G29772, AT3G29774, AT3G29781, AT3G29797, AT3G29805, AT3G29820, AT3G29830, AT3G30122, AT3G30145, AT3G30183, AT3G30200, AT3G30216, AT3G30245, AT3G30250,
AT3G30281, AT3G30310, AT3G30335, AT3G30345, AT3G30370, AT3G30388, AT3G30390, AT3G30391, AT3G30393, AT3G30416, AT3G30418, AT3G30456, AT3G30520, AT3G30580, AT3G30680, AT3G30690, AT3G30705, AT3G30714, AT3G30721, AT3G30727, AT3G30737, AT3G30742, AT3G30745, AT3G30778, AT3G30803,
AT3G30813, AT3G30843, AT3G30845, AT3G30849, AT3G30867, AT3G30875, AT3G31317, AT3G31373, AT3G31430, AT3G31909, AT3G31920, AT3G31970, AT3G32029, AT3G32040, AT3G32050, AT3G32060, AT3G32260, AT3G32305, AT3G32894, AT3G32940, AT3G32975, AT3G32980, AT3G33009, AT3G33055, AT3G33058,
AT3G33070, AT3G33148, AT3G33169, AT3G33172, AT3G33565, AT3G41979, AT3G42052, AT3G42090, AT3G42100, AT3G42115, AT3G42148, AT3G42155, AT3G42160, AT3G42186, AT3G42200, AT3G42203, AT3G42240, AT3G42245, AT3G42250, AT3G42316, AT3G42320, AT3G42350, AT3G42380, AT3G42386, AT3G42430,
AT3G42445, AT3G42450, AT3G42460, AT3G42474, AT3G42475, AT3G42535, AT3G42542, AT3G42545, AT3G42550, AT3G42626, AT3G42721, AT3G42722, AT3G42763, AT3G42770, AT3G42780, AT3G42786, AT3G42791, AT3G42794, AT3G42803, AT3G42806, AT3G42810, AT3G42835, AT3G42886, AT3G42900, AT3G42922,
AT3G42924, AT3G42970, AT3G42980, AT3G43120, AT3G43123, AT3G43170, AT3G43175, AT3G43180, AT3G43200, AT3G43240, AT3G43270, AT3G43280, AT3G43291, AT3G43310, AT3G43330, AT3G43360, AT3G43402, AT3G43420, AT3G43425, AT3G43430, AT3G43431, AT3G43442, AT3G43500, AT3G43510, AT3G43546,
AT3G43575, AT3G43580, AT3G43583, AT3G43635, AT3G43670, AT3G43710, AT3G43722, AT3G43730, AT3G43740, AT3G43750, AT3G43832, AT3G43833, AT3G43835, AT3G43880, AT3G43900, AT3G43930, AT3G43950, AT3G43980, AT3G43990, AT3G44000, AT3G44035, AT3G44093, AT3G44100, AT3G44140, AT3G44215,
AT3G44235, AT3G44240, AT3G44245, AT3G44262, AT3G44280, AT3G44330, AT3G44450, AT3G44516, AT3G44605, AT3G44610, AT3G44704, AT3G44710, AT3G44713, AT3G44757, AT3G44800, AT3G44940, AT3G44950, AT3G44955, AT3G44960, AT3G44980, AT3G45070, AT3G45200, AT3G45210, AT3G45242, AT3G45243,
AT3G45252, AT3G45253, AT3G45260, AT3G45270, AT3G45275, AT3G45285, AT3G45310, AT3G45430, AT3G45540, AT3G45560, AT3G45570, AT3G45620, AT3G45670, AT3G45680, AT3G45690, AT3G45730, AT3G45750, AT3G45760, AT3G45770, AT3G45790, AT3G45800, AT3G45810, AT3G45920, AT3G45940, AT3G46190,
AT3G46270, AT3G46280, AT3G46340, AT3G46360, AT3G46370, AT3G46380, AT3G46400, AT3G46430, AT3G46470, AT3G46480, AT3G46490, AT3G46500, AT3G46585, AT3G46600, AT3G46610, AT3G46630, AT3G46666, AT3G46700, AT3G46850, AT3G47020, AT3G47080, AT3G47100, AT3G47160, AT3G47210, AT3G47240,
AT3G47250, AT3G47330, AT3G47341, AT3G47490, AT3G47590, AT3G47610, AT3G47650, AT3G47800, AT3G47920, AT3G47940, AT3G47980, AT3G48120, AT3G48185, AT3G48195, AT3G48346, AT3G48440, AT3G48460, AT3G48490, AT3G48510, AT3G48550, AT3G48745, AT3G48820, AT3G48860, AT3G48940, AT3G48970,
AT3G49030, AT3G49070, AT3G49115, AT3G49160, AT3G49162, AT3G49220, AT3G49307, AT3G49350, AT3G49400, AT3G49440, AT3G49460, AT3G49480, AT3G49510, AT3G49520, AT3G49550, AT3G49560, AT3G49610, AT3G49630, AT3G49640, AT3G49710, AT3G49720, AT3G49770, AT3G49890, AT3G49910, AT3G49930,
AT3G49980, AT3G50010, AT3G50020, AT3G50040, AT3G50120, AT3G50140, AT3G50210, AT3G50337, AT3G50350, AT3G50490, AT3G50540, AT3G50550, AT3G50560, AT3G50580, AT3G50610, AT3G50620, AT3G50625, AT3G50764, AT3G50925, AT3G50940, AT3G51090, AT3G51200, AT3G51270, AT3G51325, AT3G51370,
AT3G51400, AT3G51440, AT3G51560, AT3G51660, AT3G51690, AT3G51700, AT3G51730, AT3G51750, AT3G51870, AT3G52360, AT3G52440, AT3G52530, AT3G52700, AT3G52740, AT3G52790, AT3G52830, AT3G52870, AT3G52950, AT3G52960, AT3G53010, AT3G53065, AT3G53080, AT3G53250, AT3G53550, AT3G53560,
AT3G53668, AT3G53680, AT3G53830, AT3G53840, AT3G53930, AT3G53990, AT3G54070, AT3G54100, AT3G54150, AT3G54190, AT3G54200, AT3G54240, AT3G54250, AT3G54290, AT3G54400, AT3G54550, AT3G54570, AT3G54580, AT3G54750, AT3G54760, AT3G54880, AT3G54910, AT3G54925, AT3G55020, AT3G55070,
AT3G55170, AT3G55190, AT3G55252, AT3G55410, AT3G55420, AT3G55540, AT3G55573, AT3G55640, AT3G55650, AT3G55672, AT3G55677, AT3G55710, AT3G55720, AT3G55780, AT3G55795, AT3G55940, AT3G55960, AT3G56020, AT3G56050, AT3G56060, AT3G56200, AT3G56270, AT3G56580, AT3G56610, AT3G56720,
AT3G56880, AT3G56930, AT3G57020, AT3G57030, AT3G57110, AT3G57120, AT3G57160, AT3G57200, AT3G57250, AT3G57370, AT3G57460, AT3G57470, AT3G57680, AT3G57750, AT3G57770, AT3G57780, AT3G57940, AT3G57950, AT3G58020, AT3G58050, AT3G58060, AT3G58080, AT3G58193, AT3G58250, AT3G58290,
AT3G58300, AT3G58330, AT3G58430, AT3G58560, AT3G58580, AT3G58600, AT3G58640, AT3G58660, AT3G58690, AT3G58760, AT3G58770, AT3G58795, AT3G58960, AT3G59020, AT3G59110, AT3G59120, AT3G59170, AT3G59180, AT3G59240, AT3G59350, AT3G59370, AT3G59415, AT3G59470, AT3G59480, AT3G59500,
AT3G59570, AT3G59620, AT3G59650, AT3G59750, AT3G59923, AT3G59940, AT3G60110, AT3G60150, AT3G60200, AT3G60238, AT3G60318, AT3G60380, AT3G60440, AT3G60490, AT3G60520, AT3G60610, AT3G60700, AT3G60750, AT3G60810, AT3G60961, AT3G61118, AT3G61185, AT3G61290, AT3G61370, AT3G61389,
AT3G61500, AT3G61571, AT3G61690, AT3G61700, AT3G61721, AT3G61840, AT3G61900, AT3G61920, AT3G61962, AT3G62010, AT3G62060, AT3G62080, AT3G62110, AT3G62160, AT3G62190, AT3G62320, AT3G62350, AT3G62422, AT3G62430, AT3G62550, AT3G62560, AT3G62620, AT3G62630, AT3G62820, AT3G62850,
AT3G62860, AT3G62870, AT3G62907, AT3G62940, AT3G63006, AT3G63210, AT3G63233, AT3G63340, AT3G63400, AT3G66654, AT4G00070, AT4G00124, AT4G00130, AT4G00225, AT4G00390, AT4G00420, AT4G00870, AT4G00880, AT4G00895, AT4G00920, AT4G00940, AT4G01030, AT4G01090, AT4G01130, AT4G01140,
AT4G01170, AT4G01210, AT4G01240, AT4G01290, AT4G01335, AT4G01455, AT4G01460, AT4G01490, AT4G01505, AT4G01530, AT4G01575, AT4G01670, AT4G01760, AT4G01860, AT4G01890, AT4G01897, AT4G01910, AT4G01960, AT4G01975, AT4G01985, AT4G02100, AT4G02120, AT4G02170, AT4G02200, AT4G02320,
AT4G02325, AT4G02487, AT4G02490, AT4G02660, AT4G02690, AT4G02733, AT4G02750, AT4G02910, AT4G02930, AT4G03150, AT4G03260, AT4G03290, AT4G03420, AT4G03530, AT4G03565, AT4G03570, AT4G03600, AT4G03610, AT4G03640, AT4G03680, AT4G03695, AT4G03740, AT4G03810, AT4G03811, AT4G03824,
AT4G03890, AT4G03920, AT4G03965, AT4G04000, AT4G04190, AT4G04255, AT4G04260, AT4G04290, AT4G04293, AT4G04313, AT4G04316, AT4G04340, AT4G04360, AT4G04390, AT4G04405, AT4G04408, AT4G04410, AT4G04426, AT4G04495, AT4G04580, AT4G04601, AT4G04630, AT4G04632, AT4G04635, AT4G04690,
AT4G04693, AT4G04730, AT4G04745, AT4G04750, AT4G04760, AT4G04790, AT4G04820, AT4G04925, AT4G04957, AT4G04960, AT4G04972, AT4G04990, AT4G05070, AT4G05071, AT4G05087, AT4G05150, AT4G05170, AT4G05220, AT4G05230, AT4G05240, AT4G05260, AT4G05400, AT4G05460, AT4G05494, AT4G05500,
AT4G05510, AT4G05540, AT4G05580, AT4G05585, AT4G05590, AT4G05594, AT4G05595, AT4G05620, AT4G05635, AT4G06498, AT4G06522, AT4G06549, AT4G06600, AT4G06611, AT4G06619, AT4G06632, AT4G06635, AT4G06642, AT4G06644, AT4G06646, AT4G06658, AT4G06676, AT4G06700, AT4G06702, AT4G07320,
AT4G07324, AT4G07332, AT4G07340, AT4G07425, AT4G07507, AT4G07583, AT4G07664, AT4G07675, AT4G07713, AT4G07786, AT4G07790, AT4G07800, AT4G07803, AT4G07806, AT4G07812, AT4G07820, AT4G07915, AT4G07920, AT4G07940, AT4G07990, AT4G08022, AT4G08028, AT4G08034, AT4G08035, AT4G08053,
AT4G08076, AT4G08090, AT4G08110, AT4G08134, AT4G08145, AT4G08160, AT4G08190, AT4G08200, AT4G08240, AT4G08263, AT4G08267, AT4G08330, AT4G08336, AT4G08340, AT4G08345, AT4G08347, AT4G08360, AT4G08400, AT4G08406, AT4G08450, AT4G08455, AT4G08460, AT4G08490, AT4G08520, AT4G08530,
AT4G08540, AT4G08570, AT4G08602, AT4G08630, AT4G08690, AT4G08720, AT4G08850, AT4G08872, AT4G08874, AT4G08875, AT4G08876, AT4G08895, AT4G08945, AT4G08960, AT4G08990, AT4G08995, AT4G09100, AT4G09150, AT4G09190, AT4G09290, AT4G09300, AT4G09462, AT4G09470, AT4G09565, AT4G09640,
AT4G09644, AT4G09647, AT4G09649, AT4G09670, AT4G09700, AT4G09731, AT4G09810, AT4G09875, AT4G09880, AT4G09890, AT4G09950, AT4G09987, AT4G10080, AT4G10150, AT4G10160, AT4G10200, AT4G10290, AT4G10320, AT4G10330, AT4G10370, AT4G10390, AT4G10490, AT4G10500, AT4G10520, AT4G10600,
AT4G10613, AT4G10620, AT4G10695, AT4G10730, AT4G10780, AT4G10810, AT4G10815, AT4G10820, AT4G10870, AT4G11000, AT4G11040, AT4G11180, AT4G11190, AT4G11270, AT4G11300, AT4G11310, AT4G11340, AT4G11350, AT4G11375, AT4G11393, AT4G11400, AT4G11540, AT4G11570, AT4G11642, AT4G11655,
AT4G11750, AT4G11770, AT4G11810, AT4G11900, AT4G11911, AT4G11930, AT4G11945, AT4G11970, AT4G11990, AT4G12050, AT4G12070, AT4G12100, AT4G12130, AT4G12140, AT4G12170, AT4G12220, AT4G12275, AT4G12290, AT4G12334, AT4G12360, AT4G12382, AT4G12405, AT4G12426, AT4G12450, AT4G12490,
AT4G12580, AT4G12680, AT4G12750, AT4G12810, AT4G12900, AT4G12915, AT4G12930, AT4G12980, AT4G13000, AT4G13010, AT4G13030, AT4G13040, AT4G13060, AT4G13100, AT4G13180, AT4G13215, AT4G13264, AT4G13285, AT4G13360, AT4G13370, AT4G13490, AT4G13500, AT4G13505, AT4G13580, AT4G13600,
AT4G13620, AT4G13690, AT4G13710, AT4G13790, AT4G13840, AT4G13968, AT4G13970, AT4G14020, AT4G14060, AT4G14103, AT4G14160, AT4G14165, AT4G14200, AT4G14230, AT4G14250, AT4G14270, AT4G14301, AT4G14305, AT4G14310, AT4G14368, AT4G14370, AT4G14403, AT4G14460, AT4G14548, AT4G14615,
AT4G14620, AT4G14622, AT4G14650, AT4G14720, AT4G14740, AT4G14743, AT4G14746, AT4G14780, AT4G14820, AT4G14920, AT4G14980, AT4G15040, AT4G15050, AT4G15053, AT4G15160, AT4G15270, AT4G15390, AT4G15610, AT4G15650, AT4G15660, AT4G15670, AT4G15680, AT4G15690, AT4G15700, AT4G15715,
AT4G15720, AT4G15730, AT4G15740, AT4G15860, AT4G16000, AT4G16040, AT4G16070, AT4G16141, AT4G16146, AT4G16150, AT4G16195, AT4G16230, AT4G16490, AT4G16500, AT4G16550, AT4G16563, AT4G16610, AT4G16630, AT4G16660, AT4G16680, AT4G16745, AT4G16748, AT4G16750, AT4G16810, AT4G16880,
AT4G16892, AT4G16900, AT4G16920, AT4G17010, AT4G17098, AT4G17140, AT4G17210, AT4G17280, AT4G17310, AT4G17486, AT4G17560, AT4G17612, AT4G17616, AT4G17660, AT4G17670, AT4G17680, AT4G17700, AT4G17713, AT4G17718, AT4G17780, AT4G17800, AT4G17810, AT4G17915, AT4G17930, AT4G18000,
AT4G18080, AT4G18220, AT4G18282, AT4G18335, AT4G18340, AT4G18422, AT4G18425, AT4G18465, AT4G18501, AT4G18530, AT4G18540, AT4G18570, AT4G18596, AT4G18660, AT4G18692, AT4G18850, AT4G19160, AT4G19200, AT4G19220, AT4G19239, AT4G19360, AT4G19370, AT4G19380, AT4G19390, AT4G19400,
AT4G19430, AT4G19452, AT4G19480, AT4G19500, AT4G19510, AT4G19520, AT4G19530, AT4G19550, AT4G19580, AT4G19620, AT4G19645, AT4G19720, AT4G19730, AT4G19740, AT4G19760, AT4G19770, AT4G19780, AT4G19800, AT4G19930, AT4G19940, AT4G19970, AT4G19980, AT4G20115, AT4G20150, AT4G20200,
AT4G20230, AT4G20250, AT4G20310, AT4G20365, AT4G20820, AT4G20830, AT4G20920, AT4G21170, AT4G21192, AT4G21213, AT4G21215, AT4G21216, AT4G21240, AT4G21250, AT4G21366, AT4G21420, AT4G21620, AT4G21640, AT4G21970, AT4G22030, AT4G22050, AT4G22060, AT4G22065, AT4G22170, AT4G22190,
AT4G22214, AT4G22217, AT4G22230, AT4G22235, AT4G22450, AT4G22485, AT4G22520, AT4G22545, AT4G22592, AT4G22610, AT4G22620, AT4G22650, AT4G22730, AT4G22760, AT4G22770, AT4G22790, AT4G22820, AT4G22870, AT4G22960, AT4G22990, AT4G23000, AT4G23030, AT4G23040, AT4G23050, AT4G23110,
AT4G23370, AT4G23432, AT4G23500, AT4G23520, AT4G23590, AT4G23610, AT4G23635, AT4G23680, AT4G23720, AT4G23730, AT4G23820, AT4G23870, AT4G24015, AT4G24060, AT4G24110, AT4G24175, AT4G24290, AT4G24320, AT4G24410, AT4G24420, AT4G24480, AT4G24530, AT4G24610, AT4G24644, AT4G24780,
AT4G24973, AT4G25150, AT4G25170, AT4G25225, AT4G25235, AT4G25280, AT4G25400, AT4G25410, AT4G25610, AT4G25620, AT4G25660, AT4G25830, AT4G25980, AT4G26020, AT4G26030, AT4G26130, AT4G26170, AT4G26225, AT4G26255, AT4G26280, AT4G26385, AT4G26400, AT4G26485, AT4G26542, AT4G26620,
AT4G26630, AT4G26660, AT4G26670, AT4G26810, AT4G26820, AT4G26910, AT4G26920, AT4G26950, AT4G27020, AT4G27130, AT4G27250, AT4G27270, AT4G27560, AT4G27610, AT4G27620, AT4G27652, AT4G27654, AT4G27810, AT4G28140, AT4G28181, AT4G28310, AT4G28397, AT4G28420, AT4G28450, AT4G28550,
AT4G28650, AT4G28703, AT4G28770, AT4G28775, AT4G28815, AT4G28840, AT4G28920, AT4G28930, AT4G28940, AT4G29050, AT4G29100, AT4G29110, AT4G29200, AT4G29240, AT4G29250, AT4G29370, AT4G29390, AT4G29440, AT4G29610, AT4G29630, AT4G29654, AT4G29700, AT4G29710, AT4G29760, AT4G29780,
AT4G29905, AT4G29920, AT4G29930, AT4G29950, AT4G29990, AT4G30030, AT4G30050, AT4G30090, AT4G30170, AT4G30350, AT4G30370, AT4G30390, AT4G30450, AT4G30540, AT4G30650, AT4G30660, AT4G30670, AT4G30690, AT4G30800, AT4G30970, AT4G30993, AT4G31040, AT4G31130, AT4G31170, AT4G31230,
AT4G31270, AT4G31290, AT4G31320, AT4G31330, AT4G31350, AT4G31620, AT4G31680, AT4G31760, AT4G31790, AT4G32000, AT4G32060, AT4G32080, AT4G32130, AT4G32160, AT4G32285, AT4G32290, AT4G32295, AT4G32340, AT4G32350, AT4G32370, AT4G32470, AT4G32475, AT4G32630, AT4G32750, AT4G32800,
AT4G32820, AT4G32870, AT4G32915, AT4G32920, AT4G32990, AT4G33060, AT4G33290, AT4G33467, AT4G33480, AT4G33500, AT4G33730, AT4G33810, AT4G33820, AT4G33890, AT4G33905, AT4G33920, AT4G33940, AT4G33960, AT4G33980, AT4G34065, AT4G34170, AT4G34330, AT4G34400, AT4G34555, AT4G34560,
AT4G34750, AT4G34760, AT4G34810, AT4G34920, AT4G34950, AT4G34960, AT4G35070, AT4G35080, AT4G35110, AT4G35120, AT4G35160, AT4G35240, AT4G35270, AT4G35295, AT4G35380, AT4G35510, AT4G35690, AT4G35720, AT4G35750, AT4G35785, AT4G35820, AT4G35837, AT4G35910, AT4G36000, AT4G36190,
AT4G36268, AT4G36430, AT4G36460, AT4G36470, AT4G36530, AT4G36550, AT4G36560, AT4G36770, AT4G36791, AT4G36820, AT4G36925, AT4G37080, AT4G37175, AT4G37180, AT4G37190, AT4G37220, AT4G37235, AT4G37240, AT4G37250, AT4G37290, AT4G37380, AT4G37440, AT4G37445, AT4G37550, AT4G37553,
AT4G37700, AT4G37710, AT4G37830, AT4G38080, AT4G38090, AT4G38100, AT4G38520, AT4G38690, AT4G38810, AT4G38820, AT4G38860, AT4G39020, AT4G39050, AT4G39060, AT4G39130, AT4G39190, AT4G39270, AT4G39280, AT4G39360, AT4G39380, AT4G39420, AT4G39700, AT4G39760, AT4G39780, AT4G39810,
AT4G39820, AT4G40040, AT4G40065, AT5G01110, AT5G01140, AT5G01200, AT5G01215, AT5G01225, AT5G01250, AT5G01280, AT5G01365, AT5G01460, AT5G01470, AT5G01880, AT5G01940, AT5G02000, AT5G02210, AT5G02220, AT5G02240, AT5G02420, AT5G02450, AT5G02460, AT5G02530, AT5G02580, AT5G02650,
AT5G02690, AT5G02710, AT5G02811, AT5G02860, AT5G02930, AT5G02940, AT5G03030, AT5G03100, AT5G03204, AT5G03220, AT5G03330, AT5G03370, AT5G03430, AT5G03445, AT5G03450, AT5G03480, AT5G03590, AT5G03600, AT5G03610, AT5G03640, AT5G03660, AT5G03668, AT5G03700, AT5G03837, AT5G03880,
AT5G03890, AT5G03920, AT5G03930, AT5G03970, AT5G04030, AT5G04090, AT5G04120, AT5G04160, AT5G04170, AT5G04347, AT5G04460, AT5G04550, AT5G04700, AT5G04710, AT5G04750, AT5G05020, AT5G05030, AT5G05140, AT5G05180, AT5G05220, AT5G05820, AT5G05840, AT5G06020, AT5G06030, AT5G06120,
AT5G06125, AT5G06220, AT5G06270, AT5G06380, AT5G06400, AT5G06490, AT5G06560, AT5G06570, AT5G06610, AT5G06660, AT5G06670, AT5G07040, AT5G07135, AT5G07410, AT5G07620, AT5G07630, AT5G07640, AT5G07670, AT5G07685, AT5G07760, AT5G07790, AT5G07800, AT5G07842, AT5G07940, AT5G08060,
AT5G08180, AT5G08240, AT5G08360, AT5G08390, AT5G08440, AT5G08450, AT5G08505, AT5G08510, AT5G08520, AT5G08690, AT5G08695, AT5G09225, AT5G09270, AT5G09445, AT5G09450, AT5G09620, AT5G09630, AT5G09710, AT5G09720, AT5G09780, AT5G09940, AT5G09975, AT5G10020, AT5G10060, AT5G10080,
AT5G10130, AT5G10150, AT5G10210, AT5G10320, AT5G10340, AT5G10410, AT5G10504, AT5G10625, AT5G10630, AT5G10695, AT5G10750, AT5G10780, AT5G10800, AT5G10850, AT5G10950, AT5G10990, AT5G11010, AT5G11070, AT5G11080, AT5G11090, AT5G11230, AT5G11325, AT5G11460, AT5G11570, AT5G11580,
AT5G11600, AT5G11610, AT5G11660, AT5G11680, AT5G11760, AT5G11840, AT5G11910, AT5G11930, AT5G11940, AT5G12010, AT5G12060, AT5G12085, AT5G12260, AT5G12270, AT5G12280, AT5G12300, AT5G12360, AT5G12850, AT5G12900, AT5G12950, AT5G12960, AT5G13070, AT5G13210, AT5G13250, AT5G13340,
AT5G13548, AT5G13600, AT5G13830, AT5G13940, AT5G13950, AT5G13970, AT5G13980, AT5G14030, AT5G14090, AT5G14140, AT5G14150, AT5G14280, AT5G14360, AT5G14370, AT5G14480, AT5G14602, AT5G14680, AT5G14700, AT5G14730, AT5G14840, AT5G14880, AT5G14970, AT5G15000, AT5G15008, AT5G15030,
AT5G15040, AT5G15110, AT5G15140, AT5G15190, AT5G15254, AT5G15400, AT5G15640, AT5G15725, AT5G15750, AT5G15780, AT5G15810, AT5G15980, AT5G16030, AT5G16090, AT5G16100, AT5G16230, AT5G16280, AT5G16430, AT5G16453, AT5G16550, AT5G16567, AT5G16610, AT5G16640, AT5G16680, AT5G16740,
AT5G17000, AT5G17090, AT5G17160, AT5G17190, AT5G17280, AT5G17340, AT5G17370, AT5G17460, AT5G17500, AT5G17650, AT5G17720, AT5G17725, AT5G17730, AT5G17830, AT5G17840, AT5G17850, AT5G17930, AT5G18037, AT5G18130, AT5G18350, AT5G18407, AT5G18420, AT5G18490, AT5G18540, AT5G18550,
AT5G18600, AT5G18610, AT5G18640, AT5G18720, AT5G18750, AT5G18755, AT5G18780, AT5G18840, AT5G18850, AT5G18900, AT5G18980, AT5G18990, AT5G19015, AT5G19050, AT5G19090, AT5G19100, AT5G19110, AT5G19175, AT5G19221, AT5G19250, AT5G19315, AT5G19480, AT5G19720, AT5G19810, AT5G19860,
AT5G19890, AT5G20000, AT5G20030, AT5G20060, AT5G20120, AT5G20170, AT5G20200, AT5G20310, AT5G20500, AT5G20670, AT5G20760, AT5G20800, AT5G20885, AT5G21030, AT5G21280, AT5G21535, AT5G21910, AT5G22090, AT5G22140, AT5G22150, AT5G22160, AT5G22170, AT5G22210, AT5G22270, AT5G22390,
AT5G22430, AT5G22470, AT5G22480, AT5G22520, AT5G22555, AT5G22560, AT5G22580, AT5G22670, AT5G22700, AT5G22730, AT5G22780, AT5G22792, AT5G22850, AT5G22860, AT5G22890, AT5G22930, AT5G22960, AT5G22990, AT5G23027, AT5G23035, AT5G23110, AT5G23240, AT5G23360, AT5G23490, AT5G23510,
AT5G23550, AT5G23575, AT5G23640, AT5G23665, AT5G23750, AT5G23840, AT5G23850, AT5G23890, AT5G23950, AT5G23955, AT5G24040, AT5G24050, AT5G24070, AT5G24100, AT5G24155, AT5G24180, AT5G24200, AT5G24210, AT5G24260, AT5G24350, AT5G24370, AT5G24390, AT5G24450, AT5G24570, AT5G24620,
AT5G24680, AT5G24710, AT5G24879, AT5G24890, AT5G24915, AT5G24990, AT5G25000, AT5G25045, AT5G25102, AT5G25200, AT5G25210, AT5G25270, AT5G25280, AT5G25300, AT5G25310, AT5G25320, AT5G25360, AT5G25400, AT5G25420, AT5G25430, AT5G25450, AT5G25490, AT5G25615, AT5G25625, AT5G25800,
AT5G25840, AT5G26015, AT5G26020, AT5G26130, AT5G26150, AT5G26220, AT5G26250, AT5G26262, AT5G26270, AT5G26286, AT5G26290, AT5G26330, AT5G26360, AT5G26610, AT5G26617, AT5G26620, AT5G26622, AT5G26630, AT5G26670, AT5G26700, AT5G26717, AT5G26730, AT5G26731, AT5G26830, AT5G26890,
AT5G26912, AT5G26990, AT5G27160, AT5G27230, AT5G27280, AT5G27330, AT5G27340, AT5G27345, AT5G27370, AT5G27400, AT5G27480, AT5G27530, AT5G27690, AT5G27700, AT5G27715, AT5G27730, AT5G27760, AT5G27810, AT5G27820, AT5G27850, AT5G27930, AT5G27970, AT5G28000, AT5G28010, AT5G28053,
AT5G28056, AT5G28060, AT5G28130, AT5G28143, AT5G28170, AT5G28190, AT5G28200, AT5G28210, AT5G28220, AT5G28235, AT5G28237, AT5G28250, AT5G28253, AT5G28260, AT5G28288, AT5G28295, AT5G28310, AT5G28400, AT5G28463, AT5G28465, AT5G28468, AT5G28469, AT5G28470, AT5G28487, AT5G28495,
AT5G28515, AT5G28520, AT5G28523, AT5G28524, AT5G28550, AT5G28560, AT5G28605, AT5G28635, AT5G28641, AT5G28642, AT5G28664, AT5G28671, AT5G28698, AT5G28710, AT5G28773, AT5G28820, AT5G28821, AT5G28823, AT5G28830, AT5G28845, AT5G28888, AT5G28892, AT5G28910, AT5G28935, AT5G28937,
AT5G28940, AT5G29020, AT5G29026, AT5G29090, AT5G29602, AT5G29624, AT5G30207, AT5G30495, AT5G30520, AT5G31412, AT5G31685, AT5G31702, AT5G31770, AT5G31804, AT5G31821, AT5G32345, AT5G32610, AT5G32690, AT5G32975, AT5G33070, AT5G33075, AT5G33150, AT5G33200, AT5G33240, AT5G33253,
AT5G33260, AT5G33270, AT5G33285, AT5G33300, AT5G33303, AT5G33380, AT5G33410, AT5G33415, AT5G33420, AT5G33421, AT5G33432, AT5G33715, AT5G34431, AT5G34780, AT5G34840, AT5G34851, AT5G34852, AT5G34854, AT5G34870, AT5G34871, AT5G34905, AT5G34925, AT5G34945, AT5G35073, AT5G35140,
AT5G35170, AT5G35180, AT5G35240, AT5G35320, AT5G35340, AT5G35341, AT5G35356, AT5G35413, AT5G35425, AT5G35470, AT5G35495, AT5G35555, AT5G35560, AT5G35570, AT5G35601, AT5G35605, AT5G35606, AT5G35607, AT5G35608, AT5G35690, AT5G35730, AT5G35756, AT5G35760, AT5G35800, AT5G35805,
AT5G35810, AT5G35860, AT5G35910, AT5G35960, AT5G36080, AT5G36125, AT5G36226, AT5G36240, AT5G36260, AT5G36280, AT5G36293, AT5G36296, AT5G36297, AT5G36300, AT5G36920, AT5G37030, AT5G37072, AT5G37145, AT5G37150, AT5G37160, AT5G37175, AT5G37240, AT5G37310, AT5G37360, AT5G37420,
AT5G37445, AT5G37470, AT5G37475, AT5G37478, AT5G37480, AT5G37530, AT5G37540, AT5G37560, AT5G37740, AT5G37795, AT5G37880, AT5G37940, AT5G37950, AT5G37960, AT5G37970, AT5G38005, AT5G38030, AT5G38037, AT5G38100, AT5G38192, AT5G38200, AT5G38212, AT5G38240, AT5G38260, AT5G38270
